Gene list: PMC7566571-supp 075176.120 Supplemental Tables.xlsx-Supplemental Table S9-Predicted And Down In KO Mice
Species: Homo sapiens
Database: Enrichr library Rummagene signatures
Study: PMC7566571
Set type: gene sets mined from supplementary tables of open-access papers
Resource: https://rummagene.com/

Labelled down (82):
S1PR1, ARL15, HSPA13, ATF6, MID2, NT5C1A, IPO7, FNDC5, ATG14, VCPIP1, RAP1BL, TENT5A, BCL2L1, ZBTB7A, MECOM, EXTL1, MFHAS1, RAD54L2, CHIC2, NUMBL, ZC3HAV1, SMURF1, EEIG1, NUFIP2, TRIO,
NAA20, RAP2B, GUCD1, RAN, SLC38A2, ERBB4, AMER2, TPCN1, BIRC6, PAFAH1B2, CCNYL2, ANKFY1, WBP1L, UBE2I, IGSF3, SLC39A9, RNF19A, RPS6KA3, IPPK, TTYH2, LANCL3, CAND1, UBXN7, RAB10, SPRED1,
TEAD1, CUL3, NCKAP1, PPP1CC, PANK3, SHF, YWHAG, FGF9, CREB3L1, CCNYL3, RAP1B, APPBP2, MINPP1, JAG1, MARK1, MED13, CCNYL1, FRAS1, NPR3, BAG2, NDST1, EAF1, HS2ST1, VEZF1, GIT1,
MYO10, CREB1, FBN1, RLIM, PPTC7, FBXO45, ANKIB1
